# smooth endoplasmic reticulum

Organism: Homo sapiens
Source: Harmonizome dataset GO Cellular Component Annotations 2025
Set type: cellular component
Association: gene-cellular component associations from curated gene annotations
Measurement: association by literature curation

The smooth endoplasmic reticulum (smooth ER or SER) has no ribosomes attached to it. The smooth ER is the recipient of the proteins synthesized in the rough ER. Those proteins to be exported are passed to the Golgi complex, the resident proteins are returned to the rough ER and the lysosomal proteins after phosphorylation of their mannose residues are passed to the lysosomes. Glycosylation of the glycoproteins also continues. The smooth ER is the site of synthesis of lipids, including the phospholipids. The membranes of the smooth ER also contain enzymes that catalyze a series of reactions to detoxify both lipid-soluble drugs and harmful products of metabolism. Large quantities of certain compounds such as phenobarbital cause an increase in the amount of the smooth ER. (Gene Ontology, GO_0005790)

Genes (20):
APOB, RPL15, RYR3, TTYH1, SYVN1, FTCD, AQP8, PSEN1, HSD3B1, HYOU1, RYR1, TH, STX17, HSD3B2, MYO1D, RYR2, ERP29, CASQ1, SLMAP, GBA2

Link: http://amigo.geneontology.org/amigo/term/GO:0005790
